Phenotype: abolished histone H3-K9 trimethylation at centromere during vegetative growth
Species: Schizosaccharomyces pombe
Database: PomBase single-locus phenotype annotations
Description: A cellular process phenotype observed in the vegetative growth phase of the life cycle in which trimethylation of lysine at position 9 of histone H3 at a centromere does not occur.
Identifier: FYPO:0008368
Parent terms: is a abolished histone H3-K9 methylation during vegetative growth
Child terms with annotated genes: abolished histone H3-K9 trimethylation at centromere inner repeat during vegetative growth (1); abolished histone H3-K9 trimethylation at centromere central core during vegetative growth (1)

Genes whose perturbation gives this phenotype (1):
- clr4 (histone lysine H3-K9 methyltransferase (Suv39) Clr4): clr4-F449Y (amino_acid_mutation, Not assayed or wild type, Chromatin immunoprecipitation experiment) PMID:28682306

Further genes annotated to more specific terms (1):
- hht3 (histone H3 h3.3)
